Organism: Mus musculus (genes given as human orthologs)
Source: Harmonizome dataset Allen Brain Atlas Adult Mouse Brain Tissue Gene Expression Profiles
Set type: tissue
Association: gene-tissue associations by differential expression of gene across tissues
Measurement: gene expression by in situ hybridization

High expression (799):
TFR2, ASB14, SLCO2B1, ZNF319, SLC35B3, OR8D4, ZNF112, XIRP1, APOBR, NT5C3A, IL4, TRMU, PLAC8, LYPD4, GAS2L1, CCNH, RPL17, KLHDC7A, RNF6, FBXO33, ERVFRD-1, MBTPS2, USP20, BCL2L14, MAP1LC3B,
WDR37, MAP2K7, SAP30L, CAPZA3, ABCA13, RNF217, GPC2, CSGALNACT2, DNAJC5G, PBDC1, SERAC1, PARD6G, TBC1D15, TARM1, NOBOX, TMX2, NAPSA, CAVIN4, RPL3L, TC2N, FASTKD3, CPAP, TBL1XR1, MUS81, PLAAT5,
MSGN1, CYP7A1, ITGA2, ALDH1A3, KPLCE, LTA4H, YARS1, SKP2, CCNO, GORASP2, SNRPD3, NUPR2, INTS4, C8orf74, USP49, PKD2L1, STAU2, ADAMTSL4, BIN1, KLHDC9, SAE1, STX17, GLRB, KCNS3, TBATA,
HAPLN2, ZNF638, MARCHF10, GTF3A, FAM162A, ACTB, GPR37, DFFB, OLIG3, MAST4, ATF4, SLC24A1, AICDA, SRP68, MARCHF5, SCAPER, APLP1, ACAD8, CLCN2, RAB3A, TIMM23, CRAT, ADAMTS17, HMX3, ANKRD28,
FGF20, OTX1, NECAP1, NSMAF, NUDT15, ADAM23, PSAPL1, ACAD11, DNAJC5B, BEND3, TBXAS1, AQP11, PGCKA1, TTC38, RHAG, ART3, APLP2, ZCWPW1, GHRH, AARS1, DARS2, ZFP3, PPA1, OFD1, COA4,
CLDN22, MED19, MUL1, SPSB1, DMBX1, REL, ATP6V1B2, BBC3, TYW3, BOLA1, POFUT2, TCAIM, GAB1, ONECUT2, MYRF, RAB3GAP1, DIS3L, TCF19, ENPP4, FCHO2, PHETA2, RIC3, ZNF398, NPHP3, TMEM52B,
TMEM192, MGAT4B, CLEC4D, FOXF1, PSME3IP1, DTD1, MMP19, TOP3A, PARG, RAPSN, ZNF341, CYTH2, KISS1, SLC16A12, MINAR1, UCP3, PEX16, MB, RAB5A, PARP16, CREB1, SNN, CDC50B, PRODH2, RHOQ,
PRPF18, CATSPER2, TRIM8, SNAP25, SHE, LINGO4, RHOT1, SPDL1, MBNL1, BHMT2, FAM81B, CYTH4, JAK3, EHF, HYAL2, CLDN17, ARMCX5, AP2M1, GUCY1A2, SPN, NIPA1, IL7R, CSTB, LOC100505478, GNRHR,
NMRK1, CHRNA1, METTL15, CCDC154, PARD6B, NODAL, PIK3CA, BTD, NAA30, ZSCAN30, MOB3B, MAP1LC3A, SCN8A, HMX1, CCDC97, HAS3, FIG4, BCAS3, DDX11, PRKAA1, WEE1, LEPROTL1, APCS, KAT5, DDX27,
MINDY1, TCIRG1, ESD, LCN9, FAM216B, MRPS9, DSC2, MRPL4, BLMH, SRSF10, BCL2, TMEM260, NKPD1, ABRAXAS2, PAX8, FAM111A, TPPP2, NDUFAF7, EPRS1, ARTN, PHYKPL, PYGB, TALDO1, ZKSCAN2, DDX21,
SLC25A17, RP1, MAP2K6, COPZ2, TMTC3, MRPL22, MYO1D, NPC1, ARFGEF2, SLIRP, BCL2L1, SLC25A5, CCDC39, ATP6V1E1, GTPBP3, SLC25A10, PNPO, USPL1, PHOX2A, CR2, E2F6, IQCH, KLHDC10, ZNF704, AGR2,
TM9SF4, SYMPK, DCUN1D1, KLHL12, ARL2BP, SRP54, COPA, NINL, NKIRAS2, MRPL18, PHF20, SEPTIN4, TMEM132C, CCT3, TSGA10, PDSS2, ETV3, IMPA1, GALNTL5, KLHL38, AMPD2, ATP5MK, ADCY3, QRSL1, MLLT1,
NDST2, CASP16P, TONSL, DUS2, MAP2K4, TRAF3, S1PR4, INSR, ZFX, C9orf43, UFC1, IGSF23, KARS1, TAAR5, NMRK2, CACTIN, LATS1, DOP1B, BORCS8, ERICH3, THRSP, AWAT1, IL33, ELAPOR2, AGPAT3,
IGHMBP2, JAM3, GUCY2D, BLVRA, YJU2B, PCDHB1, ALKBH2, CRYAB, EPS15, IFNGR1, SZT2, PHOSPHO2, SMIM23, TMEM25, GATM, KIF26B, HNF1A, GMPS, LIPT2, CEBPG, PLP1, CD83, SENP8, VEGFD, CLCN6,
TAS2R38, SLC36A1, ISCA2, C2orf76, TMEM61, PSMC1, S100A16, FOXO4, PPY, MYBL2, GLRX3, NDE1, TM2D3, CYP4F2, CRYGS, SLC39A13, UBE3C, NRG3, SPAST, BLTP3B, NUDCD1, CMPK2, PRORP, CPD, TNNI3K,
RECQL4, CKAP2L, CLDN14, MIB1, MSH3, ABHD17A, RNF128, TADA2B, EIF5, MDH1B, DNAJC27, ZSCAN29, ZBTB14, ZNF654, ZFP2, NAP1L4, MICB, CCDC38, COG5, ZNF622, TAF7L, GSTP1, DNTTIP2, GTF3C6, NSUN6,
KNDC1, ENTPD3, UBE2V2, RANBP1, PDZD7, CCT5, SLC1A7, NACC1, SUDS3, SYCE2, UPF3B, UBQLN3, LMOD2, RHOV, SLC1A1, SNTA1, FAM53C, KIF5B, ADH5, WASHC5, SAMD15, CFAP97, MED18, ATP5MG, TSPAN32,
DNAJC9, MCM9, KIF22, EPPIN, KYAT3, GKAP1, EGFL8, USP39, NDRG3, RNF208, KDM5D, LEPROT, PCDHA11, FANCD2OS, SPMAP2, AGAP3, MOSPD3, MFN2, STMN2, SFXN5, RND2, PSTK, CCT8, TMEM135, BCAT1,
PPCS, RRAS, THEM6, ERMARD, NKRF, COL19A1, NXPE3, SAR1B, TRPV1, ZNF174, SDR39U1, DISP2, GADD45GIP1, AIMP1, KLHL26, DSE, NDOR1, ATP8B1, MAVS, SLC34A1, THOC5, TEAD4, LIN52, TTC1, GALC,
FOXJ3, ENPP6, FAM227A, SEZ6L2, TMEM217, LRP12, PSMF1, AMER1, F11, CUL4A, GUK1, DCTN3, AARD, TRAF7, LIN9, MCM8, GTF2F1, DIP2C, PLEKHS1, EIF3H, SYT3, BICD2, NFASC, ADIPOR2, SLC4A8,
PTPRCAP, PRSS22, C20orf173, PRDM11, VSX2, DCAF8, MTF2, GABPA, ERCC8, RIDA, GJB1, PGGHG, SEM1, RBMS1, CRBN, SLC6A9, AOC2, ADAMTS7, WDR7, PAM16, ANKH, APOB, RUVBL1, KLHL29, IFT22,
VSIG10, RNF222, GRHL2, POLR2M, SRI, TTC9C, FNDC5, NCDN, KIF23, CD164L2, FRMD4B, LETM2, BMP8A, RFXANK, PPIP5K2, FASTK, FASTKD1, ASCC3, YPEL4, TMC4, TIMM17A, CPEB2, UBE2U, KLK7, CLK2,
G6PC3, CUL5, AGO1, SUPT16H, FA2H, MTOR, MAD1L1, TJP3, SMG7, RAPGEF6, RELA, TYMP, GPHN, PSMA7, MRPL39, KRT26, WNT4, RAF1, ZNF143, UAP1, XPO4, TFAM, ELAVL1, ATP1B4, DNAAF2,
FBXL7, MCF2, TAS2R7, RPF2, PLXNA3, C12orf56, ESRRB, C16orf86, QDPR, PTPRT, COG6, SYDE2, HSPD1, TNF, ASPA, SOX13, MOB4, HDHD2, APOL6, ZBTB1, ELOVL1, NKIRAS1, PDE7A, HECW1, CSK,
TEX44, SCN1A, KLF1, THOC7, PFDN1, FAN1, DMRT3, MRGPRF, SSBP3, PHB1, PPP2R3C, ENPP5, NDUFB5, UGCG, GC, PLEKHA8, DMTF1, TCEA3, YWHAH, FBXO9, CCDC185, EIF3J, PRLHR, LGALS8, XPNPEP2,
PLBD2, MOV10L1, RNF13, TLL2, TMC2, CSNK1G2, XTBD1, RNF220, PLA2G4A, PTCD3, EPB41L3, TWNK, MTRFR, COL13A1, STAG3, CA2, ABCC8, ABHD10, ADSS2, SYT12, GGA3, BBS1, PPP1R14A, LEMD3, RABEP2,
WFIKKN1, VPS35L, SDAD1, HPX, ING1, HCN2, EIF2B3, MRPL35, APOO, ZDHHC12, FDXACB1, PRSS36, TRAT1, KLF6, ATP5IF1, SYNCRIP, DIP2A, BCAR1, ZCCHC17, CYP2S1, DENND5A, RTN2, IDUA, SLC2A2, RABGAP1,
DAND5, FCF1, TLN1, THTPA, PANX2, STAT1, TAF1B, C20orf141, IBTK, WDR70, RMND5A, MOB2, SOX10, ADAM9, CCDC124, NCKIPSD, GSN, DPEP3, MAP2K3, FANCA, SMU1, SNX19, PHGDH, EIF4G2, TMEM253,
SNX32, YWHAE, EFCAB11, BICD1, AGPAT4, TMEM165, EBAG9, JHY, GARIN5A, MOBP, GINS4, SMG8, PAX2, AGRN, ZFP91, CSTA, EMD, RTRAF, CTNNA3, SENP5, EI24, KLHL32, SPTSSA, MCTS1, AZGP1,
PCDHGA3, INA, CLEC5A, UBE2J1, GLUL, CDC16, EMC10, SLC16A6, RPP14, CNIH1, SLC39A7, HS6ST1, MTRES1, TSHB, TAT, PIGQ, ERICH6B, RAB13, TANGO6, NACC2, NDUFAB1, IGDCC4, CHM, TBX15, BATF,
REM1, SSNA1, ACP6, DES, TTBK2, CEP164, PRIM1, H3C8, PIK3C2B, CLPX, PADI1, PADI2, PAX4, P2RX5, B3GALT5, CAPN3, ZNF251, SLC25A12, MIF, DDX52, NR4A2, CHP1, NPVF, MOG, MTHFD2L,
HLCS, CTBP1, HOPX, NCS1, NOX3, SELENOP, STK38L, SIGLEC8, SALL1, STUB1, ZNF276, MOK, KCTD9, SCGB3A1, LAPTM4B, SCRT1, COPRS, ERMP1, SERINC5, PTP4A1, CPTP, ZNF665, RASGRP3, SLC9B1

Low expression (521):
CYRIA, FOXH1, SYTL4, C19orf25, SSU72, FRMPD2, FGD6, TM4SF4, LECT2, GDF6, CCDC59, MFAP5, EIF4EBP1, NOP16, WDR38, GATA2, VEGFA, BAZ1B, TRAM1, IGFBP5, PRDX6, RASL11A, SH3BP2, SAA2-SAA4, PDK1,
PLEK2, POLR2D, LYRM9, AP1S2, PLA2G10, PTK2, MBL2, SLC7A11, ALG3, PDE6A, HMGCR, CDCA5, CAMK2B, C3orf70, SCN5A, ZNF14, SHISA5, TPD52, STAT5B, NUP88, NETO2, TBC1D10A, CTXN1, ZNF22, GPR26,
MTERF4, SND1, PLEKHF1, RSPH4A, CIAO3, ASTN1, MYNN, TMC8, PLA2G2F, ITM2C, RS1, ACADVL, EYA1, PCDHGB6, MRC1, CREB3L4, CAMK2A, RNASE4, PIK3R6, MPP3, LRG1, RIPK1, MTG2, KMO, POLR1G,
CNFN, GFPT2, ZMYND11, TWSG1, FRMD6, NUP210L, THBD, TOMM6, TROAP, NGEF, PNISR, MATN4, NIBAN2, CATSPERG, LRRC32, BORCS7, CA4, XRCC4, LRRC2, MCOLN2, MTX1, LILRA5, LYRM2, PLCG1, CPT1B,
LSM6, SERPINA10, RIPOR2, NCKAP1L, CXCL17, UCP2, TTC13, TEP1, RASSF9, NEURL3, MARCHF4, CHST4, TNS3, OSGEP, UHRF1, PTPN13, B3GNT3, CCSAP, POLE2, MRI1, RIMS3, ST8SIA6, KCNU1, SNX11, SLC68A1,
SNX24, REEP2, ZDHHC6, SLC47A1, INTS13, ERP29, LMO2, MAP2K1, STK32C, CACNG3, ILK, ST8SIA2, ASRGL1, GPR39, TASOR, INPP1, CRTC2, TSLIG2, SDC3, TRRAP, MFAP3, ANGEL1, RPE, NXPH3, LHX6,
PCDHGB5, EGFR, MMP14, AUP1, SDC4, OSBPL10, PPP1R10, APOF, EDARADD, PLXNC1, KRT8, OR4B1, CDC42BPA, LSM2, KCNH5, AP3M2, SLC17A9, GARIN5B, BRD3, SYNE1, GCA, ANKS4B, MPIG6B, RBM47, SYPL2,
IQCF5, MPV17L, TRIB1, OR1Q1, GPR3, PRRC1, TMT1B, ID3, PITX2, LRRC40, ELMO2, NFU1, RBPMS, TMEM144, TTC8, PFKFB4, THYN1, LAP3, GAL3ST3, ACSS1, WASF2, HILPDA, ID4, NRAP, ERLIN2,
USP30, NEMP1, SPP2, POGK, LDHA, SDS, SEC61A1, HMGN1, KALRN, MELTF, GPR132, FAM161B, AIDA, TMEM37, MYBPH, FAM89A, UBTF, EPOR, METAP2, BSPRY, RBP4, ICOS, GUCY2C, GDPGP1, LACTB2,
ZNF426, IRF5, TMEM174, PIM1, SKA2, CYP2C8, RBP1, SLC25A18, MMP25, PRR14, LYSMD3, SP6, SOCS6, SPAG8, CELF2, MUC13, FAM32A, CD47, PRND, NRROS, TRAF1, DDOST, ZER1, HIGD1C, PCDHGA12,
SLC3A1, PAN3, TMEM150B, SYT1, FCGR2A, ERBB2, DCAF7, NABP2, MYLIP, CDK7, SEC14L1, VPS45, FCMR, ITM2B, MEF2D, SAPCD2, PLEKHA2, KCNK5, MSN, ETV4, EGR1, ARL13B, DAB2IP, HERC6, F2RL1,
BTG3, THOC2, PCK2, PDZD11, ATF7IP, VASH1, RGMB, WFDC2, MED25, SAMD3, WBP11, SPNS3, ZBTB22, SPMIP8, CNGA2, XKR4, CPPED1, GRIN2B, KANSL1, SRGAP1, SGCE, HOXC12, CCNB1, C1QTNF2, POFUT3,
RLBP1, JMJD1C, CUL7, ATN1, LIAT1, SRRM4, SERPINB9, B2M, SERPINA1, AREG, SCARF1, AMBN, ARHGEF18, HES5, CIC, SCYL3, BRPF3, LPO, ST14, NEMP2, MFAP2, RPL21, DDX39B, ADGRB3, SURF4,
MAT2A, COL7A1, SLC46A1, PTPRZ1, CTSA, TBPL1, FMOD, MISP, ITK, TNFRSF13C, SIKE1, FIRRM, SYNGAP1, EXOC6, SMARCA1, PRR3, KCTD13, EIF4EBP2, ZFP57, MUC15, CORO1A, PCNX4, PSMB8, SEMA3F, ANKRD23,
RCN3, RREB1, OPN4, FBXO6, CCAR1, SLITRK5, ZNF706, UNC13B, VRK2, ICAM2, SH3D19, BTBD8, STAC, KDM3A, FAM133B, PCDH20, FGFR4, GPC3, ARPP21, DHX33, GTF2E2, ZSCAN5B, EMILIN1, HOOK2, PLA2G3,
CEP57L1, MTCL1, HTRA3, ZDHHC7, SEC22A, RAC1, ICAM5, CENPT, HOXA3, ISLR, CDIPT, PHF12, FNDC7, POLR1D, CACNB1, TOR3A, PCDHGA6, RBM4B, AGPAT1, C16orf46, TOM1, FXN, CPSF7, FHIP1B, RHPN2,
CTNND1, ANO2, E2F7, PLAC1, PPP6R1, KCNJ9, KCNJ4, THAP2, EIF2AK1, SPATA2L, SLC22A3, LSM1, GAS7, USP6NL, COL1A2, NAA35, TNFRSF1A, DCPS, GLOD4, EPYC, MOV10, CFAP206, EBP, XPO1, RTBDN,
CYP7B1, PLA2G15, APOBEC4, HINFP, SAP130, CNNM4, RFC5, IFT57, ACTRT2, DLGAP1, FBXO48, MLIP, MYEF2, EGR3, APOH, RBP3, RPTN, TLCD4, YJU2, PRMT2IP, PLA2R1, MLPH, NUP107, CTDSP1, SETDB2,
SMARCD1, POLR3H, SDCCAG8, NARF, SLC39A4, ATP4B, SERBP1, MPV17L2, MYCL, FFAR3, TIMMDC1, AADAC, ZSWIM1, DUSP18, HIPK1, RNF144B, SLC66A1, DYNLT4, TIAM2, CD177, RASD2, CACNA1G, CILK1, ZNF25, SIRPB1,
PCDHGC3, ARFGAP1, CDC42SE1, PCED1B, PEX6, GRM8, MEI4, FAM131A, TNNT1, C1QA, RCC1, DCAF12L2, DNAJC17, PIP5K1A, ARHGAP45, MMD, GIN1, EPN2, TMEM213, ORC5, NMU, CCND3, FAM120A, DOCK2, KLF11,
RFC3, NAB1, VSIR, FCSK, CCDC169, TKT, MRPS17, HHIPL2, COMMD7, DNTTIP1, DHTKD1, RGS1, AMOTL2, CYB561, GEN1, DDAH1, KDELR1, DSC3, MACC1, ASPN, FGD2

Set: r6 part of the basolateral reticular formation
